FAM149A (Homo sapiens): relations recorded in curated interaction databases

FAM149A interacts with HNRNPL (BioGRID) [PMID 28611215]; NR3C1 (BioGRID) [PMID 31182584]; TESC (IntAct) [PMID 31413325].